Organism: Homo sapiens
Source: Enrichr library Virus-Host PPI P-HIPSTer 2020
Set type: human proteins that interact, or are predicted to interact, with a virus or viral protein
Resource: http://phipster.org/

Genes (47):
RAD23B, RNPS1, SUMO2, UBD, ADAR, ILF3, MRPL44, YWHAG, STAT3, CSNK2A1, MSN, EP300, APP, STAU2, TUBB, BAG3, HSPA4, SQSTM1, YWHAE, CDK2, SRPK2, FN1, EGFR, YWHAZ, STAU1,
HSPA8, SRC, EZR, CUL1, STAT1, PRKRA, UBC, VCPIP1, TP53, YWHAQ, YWHAH, ELAVL1, NUMA1, BRCA1, GRB2, SFN, CUL3, A1CF, HSPA5, TARS1, PFAS, YWHAB

Set: Cowpox virus CPXV069 protein (gene: CPXV069 CDS)
